microRNA set: positive regulation of G0 to G1 transition
Species: Mus musculus
Database: miEAA, miRPathDB GO Biological process mature

microRNAs (12):
mmu-miR-135a-5p mmu-miR-135b-5p mmu-miR-23a-3p mmu-miR-23b-3p mmu-miR-34a-5p mmu-miR-34c-5p mmu-miR-449a-5p mmu-miR-449b mmu-miR-449c-5p mmu-miR-511-5p mmu-miR-532-5p mmu-miR-582-5p
